GTP cyclohydrolase I deficiency
Homo sapiens, Orphanet rare diseases and associated genes

GTP-cyclohydrolase I deficiency, an autosomal recessive genetic disorder, is one of the causes of malignant hyperphenylalaninemia due to tetrahydrobiopterin deficiency. Not only does tetrahydrobiopterin deficiency cause hyperphenylalaninemia, it is also responsible for defective neurotransmission of monoamines because of malfunctioning tyrosine and tryptophan hydroxylases, both tetrahydrobiopterin-dependent hydroxylases.

Identifier: ORPHA:2102
Parent terms: is a Hyperphenylalaninemia due to tetrahydrobiopterin deficiency

Associated genes (1):
- GCH1 (GTP cyclohydrolase 1): disease-causing germline mutation(s)
